microRNA set: GAUGAUG
Species: Sus scrofa
Database: miEAA, miRBase Seed family mature

microRNAs (1):
- ssc-miR-2320-3p
